GO term: erythrocyte enucleation
Species: Xenopus tropicalis
Database: Gene Ontology annotations
Description: The process in which nucleated precursor cells lose their nucleus during erythrocyte maturation.
Identifier: GO:0043131
Parent terms: is a enucleation; part of enucleate erythrocyte maturation
Aspect: biological process
Evidence codes: ISS sequence or structural similarity

Genes annotated directly (1):
- nemp1 (nuclear envelope integral membrane protein 1): acts upstream of or within, ISS
